oocyte growth
Gallus gallus, Gene Ontology annotations

The developmental growth process in which an oocyte irreversibly increases in size over time by accretion and biosynthetic production of matter similar to that already present.

Identifier: GO:0001555
Parent terms: is a developmental process involved in reproduction; is a developmental cell growth; part of oocyte development
Aspect: biological process
Evidence codes: IEA electronic annotation; IEP expression pattern; ISS sequence or structural similarity

Genes annotated directly (4):
- DCAF13 (DDB1 and CUL4 associated factor 13): involved in, IEA; ISS
- KMT2D (lysine methyltransferase 2D): involved in, IEA
- RBP4 (retinol binding protein 4): involved in, IEP PMID:7548118
- TTR (transthyretin): involved in, IEP PMID:7548118
